cytoplasmic microtubule organization
Homo sapiens, Harmonizome dataset GO Biological Process Annotations 2023

A process that is carried out at the cellular level which results in the assembly, arrangement of constituent parts, or disassembly of structures formed of microtubules and associated proteins in the cytoplasm of a cell. (Gene Ontology, GO_0031122)

Link: http://amigo.geneontology.org/amigo/term/GO_0031122
Set type: biological process
Association: gene-biological process associations from curated gene annotations
Measurement: association by literature curation

Genes (49):
CLIP1, WDR73, CHP1, SLAIN1, CCDC88A, MBD1, KATNAL1, CEP126, CLIP2, STMN3, TRPV4, DYNC1H1, TUBGCP3, TUBGCP5, TUBGCP6, PLK3, SLAIN2, KPNB1, KATNA1, MAP10, DLG1, RHOA, HOOK1, CLASP1, CCDC13,
UBASH3A, TBCB, FYN, HOOK2, MAPT, EZR, CIB1, CCDC88B, CRIPT, TUBGCP2, KATNBL1, FSD1, RAB11A, TPPP, CLIP3, CAMSAP2, KATNAL2, TRDN, HOOK3, LIMK2, CCDC88C, TUBGCP4, KATNB1, NUMA1
